# intermediate filament

Organism: Drosophila melanogaster
Source: Gene Ontology annotations
Aspect: cellular component
Evidence codes: IBA biological aspect of ancestor

A cytoskeletal structure that forms a distinct elongated structure, characteristically 10 nm in diameter, that occurs in the cytoplasm of eukaryotic cells. Intermediate filaments form a fibrous system, composed of chemically heterogeneous subunits and involved in mechanically integrating the various components of the cytoplasmic space. Intermediate filaments may be divided into five chemically distinct classes: Type I, acidic keratins; Type II, basic keratins; Type III, including desmin, vimentin and others; Type IV, neurofilaments and related filaments; and Type V, lamins.

Genes annotated directly (1):
- shot (short stop): colocalizes with, IBA

Further genes annotated to more specific terms (3):
CG17230, Lam, LamC

Identifier: GO:0005882
Parent terms: is a polymeric cytoskeletal fiber; part of intermediate filament cytoskeleton
Child terms with annotated genes: lamin filament (2); keratin filament (1)
